ZNF362 (zinc finger protein 362)
Homo sapiens, ChEA3, GTEx co-expression library

Content: the 300 genes whose expression follows the factor's most closely across GTEx samples

Co-expressed genes (300):
NXPH3, PRKG1, ACTA2, TBXA2R, FOXC1, C1QTNF2, LDLRAD2, SUSD5, NTF3, COL8A2, COL14A1, WTIP, CPED1, FLNA, FBLIM1, HEY2, LINC00310, MCAM, FOXC2, FRY, TAGLN, FGF13-AS1, JAK2, HAUS7, CALHM5,
LTBP1, HCCAT5, KIF13A, IGFBPL1, MRAP2, FOXS1, PPP1R14A, MFGE8, CDH13, SLC25A34-AS1, RASL12, PRDM6, KCNA5, FRZB, SPEG, CAVIN3, TRABD2B, ARHGEF17, CCDC3, TMEM47, CSPG4, CNTN4, PCDHB9, MSRB3, LDOC1,
FOXJ2, PCDHB6, MARVELD1, DSTN, C1QTNF7, RTL8B, RCAN2, ITGA8, RNF180, FMOD, LINC01600, COL18A1, PCDHB11, ZFHX3, PLS3, WWP2, SSR4P1, CCDC102A, RGS5, TBX18, GPR20, PRDM11, SSPN, LTBP3, PCDHB7,
PKD2, IGFBP7, METTL24, TPM2, CASC18, PCDH7, PCDHB10, LINC02398, ASPN, TNS1, COL21A1, MOB2, ANTXR1, FBXL22, LINC00670, LOXL1-AS1, GGTA1P, CPXM2, DACT3, NTRK3, CRISPLD1, IRAG1, TLN1, HTR1B, NOX4,
PABIR1, CHSY3, RSU1, FTX, ITGA11, AMIGO2, RRAS, KCTD10, ESD, CCDC107, PCDHB14, LMOD1, PCDHB8, ZNF34, MEF2D, OMD, PRDM16, SOD3, ADRA2C, KANK1, KLHL26, NOTCH3, MYL9, ITGB5, ROR1,
ACTA2-AS1, NPR2, BCAS3, PCSK7, PDE5A, PMEPA1, CRIP1, STK38L, FILIP1L, HRCT1, RASSF3, STIMATE, LINC01278, TWSG1, INPP5A, ECM2, MEF2A, SMIM10, MAN2B2, PCDHB12, OGN, JMJD8, ENOX2, SCARF2, ANKRD6,
ARHGAP1, PPP1R12B, CSRP2, SMOC2, SACS-AS1, ZNF704, ADARB1, MSC-AS1, ACTN4, ALDH1B1, LTBP2, FBXO42, MBNL1-AS1, PTGIS, FOXL1, BICRAL, CRTC3, TNFSF12, BGN, ROCK1, PCDHGA2, ADAMTS10, TASP1, LETR1, CTF1,
THRB, BMPR1A, SETBP1, SLC26A10P, SUN2, NR1H2, ACAN, CD151, TSPAN2, MYOCD, LGR6, SKI, MRGPRF-AS1, OXCT1-AS1, HECTD2, ILK, LINC01449, MED27, MBNL1, CHURC1, LINC02544, EPC2, SELENOM, MMGT1, PRELP,
PDGFC, PCDHGA5, COPZ2, ATP10A, CC2D2A, GDF7, MYH10, MYO1D, IGSF9B, MIR497HG, EOGT, TMSB15B, LINC02523, ST6GAL2, RUSC2, PCDHB18P, HSPG2, SGCD, ZNF174, CRLF1, PDLIM7, PLD5, SYDE1, VCL, TPH1,
WWC3, FZD1, CCN5, FOXN3, LINC01139, SH3BGRL, ITGA10, TMEM170A, RPRD2, CYB5R3, ITPR1, PCIF1, TNRC18, C1orf54, PIAS3, NHS, DIP2C, YAP1, SETMAR, RAB23, MEGF6, HDX, ESYT2, ADAMTSL3, SORBS2,
TMEM109, ZBTB45, ZNF532, ZDHHC15, ZNF71, FHL5, ANO1, ADIRF, CLIC4, OCA2, TRDMT1, PDZRN3, LPP, AEBP1, SDK1, ATP8B2, ARHGEF10L, KIAA1671, GLUD1P3, TGFB1I1, ASMTL, SOST, CBX7, RPS6KA6, GLT8D2,
LINC01611, ATF7, GLIS2, PLN, SMAD7, NAV2, PDE3A, ACTN1, OSTM1, TMEM237, COL8A1, SGCA, KAT5, PXDC1, SETD1B, LOXL1, CALD1, CMKLR1, LIFR-AS1, INAFM2, HACD1, C6orf62, ZNF500, CRTAP, FGF14
